Organism: Mus musculus
Source: MSigDB 2026.2.Mm, GO biological process

Members (373):
1700066M21Rik, 4933405O20Rik, Abcc9, Abcd1, Aco2, Actn3, Adpgk, Adsl, Ahdc1, Aifm1, Aifm2, Ak4, Akt1, Aldoa, Aldoart2, Aldob, Aldoc, Antkmt, Apoc3, App, Arl2, Arnt, Atg5lrt, Atp5f1a, Atp5f1b,
Atp5f1c, Atp5f1d, Atp5f1e, Atp5if1, Atp5me, Atp5mf, Atp5mg, Atp5pb, Atp5pd, Atp5pf, Atp5po, Atp7a, Atpsckmt, Bckdk, Bcl2l13, Bcl7a, Bdnf, Bid, Bloc1s1, Bpgm, Cat, Cbfa2t3, Ccnb1, Cdk1, Chchd4,
Chchd5, Cisd1, Cldn17, Col6a1, Coq10a, Coq10b, Coq7, Coq9, Cox10, Cox4i1, Cox4i2, Cox5a, Cox5b, Cox6a1, Cox6a2, Cox6b1, Cox6b2, Cox6c, Cox7a1, Cox7a2, Cox7a2l, Cox7b, Cox7b2, Cox7c, Cox8a,
Cox8b, Cox8c, Cs, Csl, Cyc1, Cycs, Cyct, Cyp1a2, Ddit4, Dguok, Dlat, Dld, Dlst, Dnajc15, Dnajc30, Eif6, Eno1, Eno2, Eno3, Eno4, Enpp1, Ep300, Esrrb, Etfa, Etfb,
Etfdh, Etfrf1, Fabp1, Fam210b, Fbp1, Fbxo24, Fh1, Fkrp, Flcn, Fmc1, Foxk1, Foxk2, Fxn, Gale, Galk1, Galt, Gapdh, Gapdhrt, Gapdhrt2, Gapdhs, Gba1, Gck, Git1, Gm45837, Gm58354,
Gpd1, Gpi1, Gpr87, Hdac4, Hif1a, Hk1, Hk2, Hk3, Hkdc1, Hspa12a, Htr2a, Ide, Idh1, Idh2, Idh3a, Idh3b, Idh3g, Ier3, Ifnar1, Ifng, Ifnlr1, Igf1, Il10rb, Il3, Il4,
Immp2l, Ins1, Ins2, Insr, Iscu, Jmjd8, Khk, L2hgdh, Lipa, Lyrm7, Macroh2a1, Mdh1, Mdh1b, Mdh2, Mfn2, Mfsd8, Mir1a-1, Mir1a-2, Mir451a, Mir451b, Mlst8, Mlxipl, Mpc1, Mpc2, Mpi,
Mrps36, Msh2, mt-Atp6, mt-Atp8, mt-Co1, mt-Co2, mt-Co3, mt-Cytb, mt-Nd1, mt-Nd2, mt-Nd3, mt-Nd4, mt-Nd4l, mt-Nd5, mt-Nd6, Mtch2, Mtfr1, Mtfr1l, Mtfr2, Mtln, Mtor, Mttp, Mup1, Mup11, Mup2,
Mup3, Mup4, Mup5, Mybbp1a, Myc, Myog, Ncor1, Ndp, Ndufa1, Ndufa10, Ndufa11, Ndufa12, Ndufa13, Ndufa2, Ndufa3, Ndufa4l2, Ndufa5, Ndufa6, Ndufa7, Ndufa8, Ndufa9, Ndufab1, Ndufb1, Ndufb10, Ndufb11,
Ndufb2, Ndufb3, Ndufb4, Ndufb5, Ndufb6, Ndufb7, Ndufb8, Ndufb9, Ndufc1, Ndufc2, Ndufs1, Ndufs2, Ndufs3, Ndufs4, Ndufs5, Ndufs6, Ndufs7, Ndufs8, Ndufv1, Ndufv2, Ndufv3, Nfatc3, Nfatc4, Nit2, Nop53,
Nr4a3, Nupr1, Oas1a, Oas1c, Oas1d, Oas1e, Oas1f, Oas1h, Ogdh, Ogdhl, Ogt, Opn3, Oxa1l, P2rx7, Pank2, Park7, Pdha1, Pdha2, Pdhb, Pdhx, Pdk1, Pdk2, Pdk3, Pdk4, Pdp1,
Pdpr, Pfkfb1, Pfkfb2, Pfkfb3, Pfkfb4, Pfkl, Pfkm, Pfkp, Pgam1, Pgam2, Pgk1, Pgk2, Pik3ca, Pink1, Pklr, Pkm, Plec, Pm20d1, Pnpt1, Ppara, Ppargc1a, Ppif, Ppp2ca, Prdm16, Prelid1,
Prkaa1, Prkaa2, Prkaca, Prkag1, Prkag2, Prkag3, Prxl2c, Psen1, Pum2, Ran, Rasl2-9, Rhoa, Rptor, Sco2, Sdha, Sdhaf2, Sdhaf4, Sdhb, Sdhc, Sdhd, Selenon, Shmt2, Sirt3, Sirt4, Sirt6,
Slc25a13, Slc25a23, Slc25a25, Slc25a33, Slc25a51, Slc2a6, Slc4a1, Slc4a4, Snca, Sod2, Src, Stard7, Stat3, Stoml2, Sucla2, Suclg1, Suclg2, Tefm, Tigar, Tkfc, Tmem135, Tnf, Tpi1, Tpk1, Trap1,
Trex1, Trim63, Trpv4, Uchl1, Ucn, Ucp2, Uqcc2, Uqcc3, Uqcr10, Uqcr11, Uqcrb, Uqcrc1, Uqcrc2, Uqcrfs1, Uqcrh, Uqcrq, Vcp, Vdac1, Vps54, Xpo4, Yap1, Zbtb20, Zbtb7a

Set: GOBP_CELLULAR_RESPIRATION
cellular respiration
Exact source: GO:0045333
